Gene list: PMC6537309-12885 2019 5671 MOESM8 ESM.xlsx-shCRKL Vs shCtrl IR RAS P0 05-Unnamed 28 INSR
Species: Homo sapiens
Database: Enrichr library Rummagene kinases
Study: PMC6537309
Set type: gene sets mined from supplementary tables of open-access papers
Resource: https://rummagene.com/

Genes (17):
- ARHGAP33 (Rho GTPase activating protein 33)
- ARPP19 (cAMP regulated phosphoprotein 19)
- DEGS1 (delta 4-desaturase, sphingolipid 1)
- DUSP18 (dual specificity phosphatase 18)
- HEXD (hexosaminidase D)
- IQCN (IQ motif containing N)
- KLHDC3 (kelch domain containing 3)
- MARVELD2 (MARVEL domain containing 2)
- MICAL2 (microtubule associated monooxygenase, calponin and LIM domain containing 2)
- MRFAP1 (Morf4 family associated protein 1)
- MRFAP1L1 (Morf4 family associated protein 1 like 1)
- MUCL3 (mucin like 3)
- RSBN1 (round spermatid basic protein 1)
- SLC52A3 (solute carrier family 52 member 3)
- ZNF174 (zinc finger protein 174)
- ZNF286A (zinc finger protein 286A)
- ZNF286B (zinc finger protein 286B (pseudogene))
